type 2 diabetes mellitus (part 2 of 2)
Rattus norvegicus, Alliance of Genome Resources disease annotations

A diabetes mellitus that is characterized by high blood sugar, insulin resistance, and relative lack of insulin.

Identifier: DOID:9352
Synonyms: adult-onset diabetes mellitus; diabetes mellitus, noninsulin-dependent, late-onset; Diabetes Mellitus, Type II; Diabetes mellitus with hyperinsulinemia; insulin-resistant diabetes mellitus; Ketosis-Resistant Diabetes Mellitus
Parent terms: is a diabetes mellitus
Child terms with annotated genes: lipoatrophic diabetes mellitus (1); diabetic angiopathy (196)
Evidence codes: IAGP association of genotype and phenotype; IDA direct assay; IEA electronic annotation; IEP expression pattern; IMP mutant phenotype

Associated genes, continued:
- Ikbkb: implicated via orthology, IEA based on IKBKB (Hsa)
- Il10: marker via orthology, IEA based on IL10 (Hsa) | implicated via orthology, IEA based on IL10 (Hsa)
- Il1b: implicated via orthology, IEA based on IL1B (Hsa) | marker via orthology, IEA based on IL1B (Hsa)
- Il1rn: implicated via orthology, IEA based on IL1RN (Hsa)
- Il6: marker, IEP PMID:19084046 | implicated via orthology, IEA based on IL6 (Hsa)
- Inppl1: implicated via orthology, IEA based on INPPL1 (Hsa)
- Ins1: implicated via orthology, IEA based on INS (Hsa)
- Ins2: implicated via orthology, IEA based on INS (Hsa), Ins2 (Mmu) | marker via orthology, IEA based on INS (Hsa)
- Insr (insulin receptor): implicated, IDA PMID:19251743; IMP PMID:19340286; IDA PMID:17050616; 2 more | marker, IEP PMID:17855644 | implicated via orthology, IEA based on INSR (Hsa), InR (Dme)
- Insrr: implicated via orthology, IEA based on InR (Dme)
- Irs1: implicated, IDA PMID:22001674; IDA PMID:19996384 | implicated via orthology, IEA based on IRS1 (Hsa); IEA based on IRS1 (Hsa), Irs1 (Mmu), chico (Dme)
- Irs2: implicated via orthology, IEA based on IRS2 (Hsa), Irs2 (Mmu), chico (Dme)
- Irs3: implicated via orthology, IEA based on chico (Dme)
- Isl1: marker, IEP PMID:30341898 | implicated via orthology, IEA based on ISL1 (Hsa), Isl1 (Mmu)
- Itga2: implicated via orthology, IEA based on ITGA2 (Hsa)
- Itgam: marker, IEP PMID:21699626
- Kcnj11: marker, IEP PMID:24681897 | implicated via orthology, IEA based on KCNJ11 (Hsa)
- Kcnj2: implicated via orthology, IEA based on KCNJ2 (Hsa)
- Kcnmb1: marker, IEP PMID:18790848
- Kcnn4: marker, IEP PMID:21463632
- Kcnq1: implicated via orthology, IEA based on KCNQ1 (Hsa)
- Kdr: marker via orthology, IEA based on KDR (Hsa)
- Kif6: implicated via orthology, IEA based on KIF6 (Hsa)
- Kl: marker, IEP PMID:23967103
- Klf11: implicated via orthology, IEA based on KLF11 (Hsa)
- Lcn2: marker via orthology, IEA based on LCN2 (Hsa)
- Lep: implicated via orthology, IEA based on Lep (Mmu); IEA based on LEP (Hsa) | implicated, IMP PMID:19289493
- Lepr: implicated, IAGP (Lepr<fa>) PMID:23154293; IAGP (Lepr<fa>) PMID:16772326; IAGP PMID:23154293; 3 more | implicated via orthology, IEA based on LEPR (Hsa), Lepr (Mmu); IEA based on LEPR (Hsa)
- Lipc: implicated via orthology, IEA based on LIPC (Hsa)
- Lipe: marker via orthology, IEA based on LIPE (Hsa)
- Lmna: implicated via orthology, IEA based on LMNA (Hsa)
- Lnpep: marker via orthology, IEA based on LNPEP (Hsa) | implicated, IDA PMID:16967782
- Lpl: marker, IEP PMID:29981201 | implicated via orthology, IEA based on LPL (Hsa)
- Lta: implicated via orthology, IEA based on LTA (Hsa)
- Madd: implicated via orthology, IEA based on Madd (Mmu)
- Mafa: implicated via orthology, IEA based on Mafa (Mmu) | marker via orthology, IEA based on MAFA (Hsa) | marker, IEP PMID:16772326
- Map1lc3a: marker, IEP PMID:21820301
- Mapk1: implicated, IDA PMID:27259299; IDA PMID:21911753; IDA PMID:19164460
- Mapk3: implicated, IDA PMID:27259299; IDA PMID:21911753; IDA PMID:19164460
- Mapk8: implicated via orthology, IEA based on MAPK8 (Hsa) | implicated, IDA PMID:21911753
- Mapk8ip1: implicated via orthology, IEA based on MAPK8IP1 (Hsa)
- Mapk9: implicated via orthology, IEA based on MAPK9 (Hsa) | implicated, IDA PMID:21911753
- Mfn2: marker via orthology, IEA based on MFN2 (Hsa)
- Mif: marker, IEP PMID:16571782
- Mir122: marker via orthology, IEA based on MIR122 (Hsa)
- Mir146b: marker via orthology, IEA based on MIR146B (Hsa)
- Mir155 (microRNA 155): marker via orthology, IEA based on MIR155 (Hsa)
- Mir222: marker, IEP PMID:31691506
- Mir223: marker via orthology, IEA based on MIR223 (Hsa)
- Mir29a: marker via orthology, IEA based on MIR29A (Hsa)
- Mir29b1: marker via orthology, IEA based on MIR29B1 (Hsa)
- Mki67: marker, IEP PMID:20045412
- Mlxipl: marker, IEP PMID:30029691
- Mmp1: marker via orthology, IEA based on MMP1 (Hsa) | marker, IEP PMID:19951028
- Mmp1b: marker via orthology, IEA based on MMP1 (Hsa)
- Mmp2: marker via orthology, IEA based on MMP2 (Hsa)
- Mmp3: marker, IEP PMID:23204894
- Mmp9: marker via orthology, IEA based on MMP9 (Hsa) | marker, IEP PMID:23204894
- Mpst: marker, IEP PMID:20127051
- mt-Co2: marker, IEP PMID:14563825
- mt-Cytb: marker, IEP PMID:7588317
- mt-Nd1: marker, IEP PMID:14563825 | implicated via orthology, IEA based on MT-ND1 (Hsa)
- Mt2: implicated via orthology, IEA based on MT2A (Hsa)
- Mthfr: implicated via orthology, IEA based on MTHFR (Hsa)
- Mtnr1a: marker, IEP PMID:16441550
- Mtnr1b: implicated via orthology, IEA based on MTNR1B (Hsa) | marker via orthology, IEA based on MTNR1B (Hsa)
- Mtor: implicated via orthology, IEA based on MTOR (Hsa) | marker, IEP PMID:23165862
- Mtr: implicated via orthology, IEA based on metr-1 (Cel) | marker, IEP PMID:21818837
- Nampt: marker via orthology, IEA based on NAMPT (Hsa)
- Ncoa6: marker, IEP PMID:16738321
- Neurod1: implicated via orthology, IEA based on NEUROD1 (Hsa)
- Neurog3: implicated via orthology, IEA based on NEUROG3 (Hsa)
- Nfe2l1: implicated via orthology, IEA based on Nfe2l1 (Mmu)
- Nfe2l2 (NFE2 like bZIP transcription factor 2): marker, IEP PMID:23954466
- Nog: marker, IEP PMID:21193740
- Nos1: marker, IEP PMID:16323284
- Nos2: implicated via orthology, IEA based on NOS2 (Hsa) | marker, IEP PMID:18773271
- Nos3 (nitric oxide synthase 3): marker, IEP PMID:18356581
- Nppb: marker via orthology, IEA based on NPPB (Hsa) | marker, IEP PMID:18192848
- Npy: implicated via orthology, IEA based on NPY (Hsa)
- Nr0b2: implicated via orthology, IEA based on NR0B2 (Hsa)
- Nr1d1: marker, IEP PMID:23637135
- Nr1h2: implicated via orthology, IEA based on NR1H2 (Hsa)
- Nr1h3: marker via orthology, IEA based on NR1H3 (Hsa)
- Nr2f1: implicated via orthology, IEA based on svp (Dme)
- Nr2f2: implicated via orthology, IEA based on svp (Dme)
- Nr3c1: implicated, IDA PMID:17292727
- Nucb2: marker, IEP PMID:20032201 | marker via orthology, IEA based on NUCB2 (Hsa)
- Oga: implicated via orthology, IEA based on oga-1 (Cel)
- Ogg1: marker via orthology, IEA based on OGG1 (Hsa)
- Ogt: implicated via orthology, IEA based on ogt-1 (Cel)
- Oxct1: marker, IEP PMID:20460097
- P2ry12: implicated via orthology, IEA based on P2RY12 (Hsa)
- Pappa: marker via orthology, IEA based on PAPPA (Hsa)
- Parl: marker via orthology, IEA based on PARL (Hsa) | implicated via orthology, IEA based on PARL (Hsa)
- Parp1: implicated via orthology, IEA based on parp-1 (Cel) | marker via orthology, IEA based on PARP1 (Hsa)
- Pax4: implicated via orthology, IEA based on PAX4 (Hsa) | implicated, IMP based on PAX4 (Hsa) PMID:12604352
- Pax6: marker, IEP PMID:16772326
- Pck1: implicated, IDA PMID:17242918 | implicated via orthology, IEA based on PCK1 (Hsa)
- Pcsk1: implicated, IDA PMID:17630003 | marker, IEP PMID:12475375 | implicated via orthology, IEA based on PCSK1 (Hsa)
- Pcsk2: implicated via orthology, IEA based on PCSK2 (Hsa)
- Pdx1: implicated via orthology, IEA based on PDX1 (Hsa) | marker, IEP PMID:17764693; IEP PMID:16772326
- Phox2a: implicated via orthology, IEA based on Phox2a (Mmu)
- Pik3c2a: marker via orthology, IEA based on PIK3C2A (Hsa)
- Pik3c2g: implicated via orthology, IEA based on PIK3C2G (Hsa)
- Pik3cb: marker via orthology, IEA based on PIK3CB (Hsa) | implicated via orthology, IEA based on Pi3K92E (Dme)
- Pik3cd: implicated via orthology, IEA based on Pi3K92E (Dme)
- Pik3r1: implicated via orthology, IEA based on PIK3R1 (Hsa) | marker, IEP PMID:18443201
- Pklr: implicated via orthology, IEA based on PKLR (Hsa)
- Pla2g7: implicated via orthology, IEA based on PLA2G7 (Hsa)
- Plat (plasminogen activator, tissue type): marker, IEP PMID:10899350; IEP PMID:14693179 | implicated via orthology, IEA based on PLAT (Hsa)
- Plaur: marker via orthology, IEA based on PLAUR (Hsa)
- Pln: marker, IEP PMID:22621761
- Pnpla3 (patatin like domain 3, 1-acylglycerol-3-phosphate O-acyltransferase): implicated via orthology, IEA based on PNPLA3 (Hsa)
- Pomc: marker, IEP PMID:33057655
- Pon1: implicated via orthology, IEA based on PON1 (Hsa)
- Pon2: implicated via orthology, IEA based on PON2 (Hsa)
- Ppard (peroxisome proliferator-activated receptor delta): implicated via orthology, IEA based on PPARD (Hsa), Ppard (Mmu)
- Pparg: implicated via orthology, IEA based on PPARG (Hsa)
- Ppargc1a: implicated, IDA PMID:22824914 | implicated via orthology, IEA based on PPARGC1A (Hsa) | marker via orthology, IEA based on PPARGC1A (Hsa) | marker, IEP PMID:17158179
- Ppargc1b: implicated via orthology, IEA based on PPARGC1B (Hsa)
- Ppp1ca: implicated via orthology, IEA based on Pp1-87B (Dme)
- Ppp1cc: implicated via orthology, IEA based on Pp1-87B (Dme)
- Ppp1r3a: implicated via orthology, IEA based on PPP1R3A (Hsa); IEA based on PPP1R3A (Hsa), Ppp1r3a (Mmu)
- Ppp1r3c: implicated via orthology, IEA based on Ppp1r3c (Mmu)
- Ppp2ca: marker, IEP PMID:22087313
- Prkaa1 (protein kinase AMP-activated catalytic subunit alpha 1): implicated, IMP PMID:20054491
- Prkaa2 (protein kinase AMP-activated catalytic subunit alpha 2): implicated via orthology, IEA based on PRKAA2 (Hsa)
- Prkce (protein kinase C, epsilon): marker, IEP PMID:26398746
- Prkci: implicated via orthology, IEA based on Prkci (Mmu)
- Prkcz: marker, IEP PMID:26398746
- Prkn: marker, IEP PMID:28573460
- Ptgds: marker, IEP PMID:16384826
- Ptgis: marker via orthology, IEA based on PTGIS (Hsa)
- Ptgs2: marker, IEP PMID:18706904
- Pth: implicated via orthology, IEA based on PTH (Hsa)
- Ptpn1: implicated via orthology, IEA based on PTPN1 (Hsa)
- Ptprd: implicated via orthology, IEA based on PTPRD (Hsa)
- Rarres2: marker, IEP PMID:30873215
- Rbfox2: marker via orthology, IEA based on RBFOX2 (Hsa)
- Rbp4: marker via orthology, IEA based on RBP4 (Hsa) | marker, IEP PMID:19080170 | implicated via orthology, IEA based on RBP4 (Hsa)
- Reg3b: marker, IEP PMID:24587207
- Retn: implicated via orthology, IEA based on RETN (Hsa)
- Rheb: implicated via orthology, IEA based on Rheb (Dme)
- Rhebl1: implicated via orthology, IEA based on Rheb (Dme)
- Rps6kb1: implicated via orthology, IEA based on S6k (Dme)
- Rps6kb2: implicated via orthology, IEA based on S6k (Dme)
- Rrad: implicated via orthology, IEA based on RRAD (Hsa)
- RT1-Ba: implicated via orthology, IEA based on HLA-DQA1 (Hsa)
- Scn1b (sodium voltage-gated channel beta subunit 1): marker, IEP PMID:22581745
- Sdc2: marker via orthology, IEA based on SDC2 (Hsa)
- Sdf2l1: implicated, IAGP PMID:27463508
- Sdhb: implicated via orthology, IEA based on Sdhb (Mmu)
- Sell: implicated via orthology, IEA based on SELL (Hsa)
- Selp: marker via orthology, IEA based on SELP (Hsa)
- Serpina12 (serpin family A member 12): implicated, IDA PMID:16030142
- Serpinc1: marker via orthology, IEA based on SERPINC1 (Hsa)
- Serpine1: marker, IEP PMID:19706694 | implicated via orthology, IEA based on SERPINE1 (Hsa) | implicated, IDA PMID:14614217
- Serpinf1: implicated, IMP PMID:24530621 | implicated via orthology, IEA based on SERPINF1 (Hsa) | marker, IEP PMID:17653050
- Sgcg: implicated via orthology, IEA based on SGCG (Hsa)
- Shbg: implicated via orthology, IEA based on SHBG (Hsa)
- Sirt1 (sirtuin 1): implicated, IMP PMID:19549853 | implicated via orthology, IEA based on Sirt1 (Dme)
- Sirt3: marker via orthology, IEA based on SIRT3 (Hsa)
- Slc2a1 (solute carrier family 2 member 1): implicated via orthology, IEA based on SLC2A1 (Hsa)
- Slc2a2: implicated via orthology, IEA based on SLC2A2 (Hsa), Slc2a2 (Mmu); IEA based on SLC2A2 (Hsa)
- Slc2a3: marker via orthology, IEA based on SLC2A3 (Hsa)
- Slc2a4: implicated via orthology, IEA based on SLC2A4 (Hsa), Slc2a4 (Mmu)
- Slc30a8: implicated via orthology, IEA based on SLC30A8 (Hsa)
- Slc9a1: marker, IEP PMID:22009485
- Smad4: marker, IEP PMID:25017203
- Smc1a: marker, IEP PMID:33775663
- Snap25: implicated via orthology, IEA based on Snap25 (Mmu)
- Socs3: marker via orthology, IEA based on SOCS3 (Hsa) | marker, IEP PMID:29110587
- Sod1: marker via orthology, IEA based on SOD1 (Hsa)
- Sod2: implicated via orthology, IEA based on SOD2 (Hsa)
- Sod3: implicated via orthology, IEA based on SOD3 (Hsa)
- Sorbs1: implicated via orthology, IEA based on SORBS1 (Hsa)
- Sphk1: implicated via orthology, IEA based on SPHK1 (Hsa)
- Src: implicated, IMP PMID:19230846 | implicated via orthology, IEA based on SRC (Hsa)
- Srd5a1: marker, IEP PMID:17884440
- Srebf1: implicated via orthology, IEA based on SREBF1 (Hsa) | marker, IEP PMID:19357831; IEP PMID:16772326
- Srebf2: implicated via orthology, IEA based on SREBF2 (Hsa)
- Star: marker, IEP PMID:18481435
- Stat3: implicated via orthology, IEA based on STAT3 (Hsa)
- Stx1a: marker via orthology, IEA based on STX1A (Hsa)
- Syt11 (synaptotagmin 11): marker via orthology, IEA based on SYT11 (Hsa)
- Syt13: marker via orthology, IEA based on SYT13 (Hsa)
- Syt4: marker via orthology, IEA based on SYT4 (Hsa)
- Syt7: marker via orthology, IEA based on SYT7 (Hsa)
- Tbc1d4: implicated via orthology, IEA based on TBC1D4 (Hsa)
- Tcf7l2: implicated via orthology, IEA based on TCF7L2 (Hsa) | marker, IEP PMID:19386626; IEP PMID:16772326
- Tgfb1: marker, IEP PMID:24613393 | marker via orthology, IEA based on TGFB1 (Hsa)
- Tgfbr2 (transforming growth factor, beta receptor 2): marker, IEP PMID:11947899
- Thbd: marker via orthology, IEA based on THBD (Hsa) | marker, IEP PMID:17090405
- Timp1: marker via orthology, IEA based on TIMP1 (Hsa)
- Timp3 (TIMP metallopeptidase inhibitor 3): marker, IEP PMID:31691506 | marker via orthology, IEA based on TIMP3 (Hsa)
- Tlr2: marker, IEP PMID:24878329
- Tlr4 (toll-like receptor 4): implicated via orthology, IEA based on TLR4 (Hsa) | marker, IEP PMID:24878329
- Tmem18 (transmembrane protein 18): implicated via orthology, IEA based on Tmem18 (Dme)
- Tnf: implicated, IMP PMID:20559450 | marker via orthology, IEA based on TNF (Hsa)
- Tnfrsf11b: marker via orthology, IEA based on TNFRSF11B (Hsa)
- Tnfrsf1a: marker, IEP PMID:20559450
- Trpa1: implicated, IDA PMID:31668381
- Trpc1: marker, IEP PMID:20337661
- Trpc6: marker, IEP PMID:20337661
- Ube2e2: implicated via orthology, IEA based on UBE2E2 (Hsa)
- Uchl1: implicated via orthology, IEA based on Uch (Dme)
- Uchl3: implicated via orthology, IEA based on Uch (Dme)
- Ucp1: implicated via orthology, IEA based on UCP1 (Hsa)
- Ucp2 (uncoupling protein 2): marker, IEP PMID:18344121 | implicated, IDA PMID:15356383 | implicated via orthology, IEA based on UCP2 (Hsa)
- Ucp3: implicated via orthology, IEA based on UCP3 (Hsa) | implicated, IDA PMID:15356383
- Ugt1a1: marker, IEP PMID:23545594
- Ugt1a6a: marker, IEP PMID:23545594
- Ugt1a7c: marker, IEP PMID:23545594
- Usf1: implicated via orthology, IEA based on USF1 (Hsa)
- Uts2: implicated via orthology, IEA based on UTS2 (Hsa) | marker via orthology, IEA based on UTS2 (Hsa)
- Vcam1 (vascular cell adhesion molecule 1): marker via orthology, IEA based on VCAM1 (Hsa)
- Vegfa (vascular endothelial growth factor A): marker via orthology, IEA based on VEGFA (Hsa)
- Vps26a: implicated via orthology, IEA based on VPS26A (Hsa)
- Vwf: marker via orthology, IEA based on VWF (Hsa)
- Wfs1: implicated via orthology, IEA based on WFS1 (Hsa)
- Xrcc1: implicated via orthology, IEA based on XRCC1 (Hsa)
- Zmpste24: implicated via orthology, IEA based on STE24 (Sce)

Shown not to apply (1):
- Bscl2 (BSCL2 lipid droplet biogenesis associated, seipin): not implicated, IAGP PMID:12584444

Further genes annotated to more specific terms (106):
A2m, Ace2, Aldh3b1, Aldh3b2, Aldh3b2l1, Aldh3b3, Ang, Ang2, Angpt1, Apoa4, Apoc3, Aqp4, Atg7, Bcor, Bdkrb1, Cald1, Calu, Ccl12, Ccn1, Cd28, Cd34, Cd59b, Cfb, Cfh, Cldn1,
Clu, Col5a2, Col6a3, Coro1c, Cyba, Dll4, Egfr, Eln, Elovl4, Eng, Enpp2, Ep300, F13a1, Fas, Flt1, Fn1, Gapdh, Gc, Glul, Gp1ba, Gpx1, Gsr, H2-m10.6l, Hgf, Hras,
Igfbp1, Il18, Il1a, Il6r, Ireb2, Itga4, Itgb3, Kcnj10, Kdm1a, Keap1, Map3k8, Mesp1, Mir126b, Mir21, Mir320a, Mir423, Mir499a, Mmp14, Mysm1, Ngf, Nppa, Npr3, Nutf2, Ocln, Pdgfb,
Pdgfrb, Pf4, Pgf, Pik3cg, Plk4, Pten, Ptk2b, Robo1, RT1-A1, RT1-A2, RT1-B, RT1-Bb, RT1-CE1, RT1-CE11, RT1-CE14, RT1-CE16, RT1-CE2, RT1-Db1, RT1-Db2, RT1-M10-ps4, RT1-M2, RT1-S3, Serpina4, Sgf29, Slit2,
Sparc, Srsf6, Thbs1, Timm44, Vdr, Vtn
